# extrinsic component of phagophore assembly site membrane

Organism: Macaca mulatta
Source: Gene Ontology annotations
Aspect: cellular component
Evidence codes: IBA biological aspect of ancestor; IEA electronic annotation

The component of the phagophore assembly site membrane consisting of gene products and protein complexes that are loosely bound to one of its surfaces, but not integrated into the hydrophobic region.

Genes annotated directly (1):
- ATG14 (autophagy related 14): is active in, IBA | located in, IEA

Identifier: GO:0097632
Synonyms: extrinsic to phagophore assembly site membrane
Parent terms: is a extrinsic component of organelle membrane; part of phagophore assembly site membrane
